# STAT2 (signal transducer and activator of transcription 2) (part 2 of 5)

Organism: Homo sapiens
Source: GTRD 20.06
Method: at least one ChIP-seq meta-cluster of the factor in the promoter, -1000 to +100 bp from the transcription start site

Bound genes, continued:
CYP2U1-AS1, CYP39A1, CYP46A1, CYP4A11, CYP4A43P, CYP4B1, CYP4F2, CYP4F44P, CYP4Z2P, CYP7A1, CYP7B1, CYREN, CYRIB, CYSRT1, CYTH1, CYTH2, CYTH4, CYTIP, CZIB, CZIB-DT, D2HGDH, DAAM1, DAAM2, DAB2, DAB2IP,
DACH2, DAD1, DAGLB, DANCR, DAP3, DAPK1, DAPK2, DARS1, DARS2, DAXX, DAZAP1, DBF4B, DBIL5P, DBN1, DBNDD1, DBNL, DBP, DBT, DCAF1, DCAF11, DCAF12, DCAF13P1, DCAF16, DCAF17, DCAKD,
DCBLD1, DCBLD2, DCDC1, DCHS2, DCLRE1A, DCLRE1C, DCN, DCP1A, DCP1B, DCP2, DCPH1, DCST2, DCSTAMP, DCTN1, DCTN2, DCTN4, DCUN1D2, DCUN1D3, DCUN1D5, DCXR, DCXR-DT, DDA1, DDB1, DDB2, DDC-AS1,
DDHD2, DDIAS, DDIT3, DDIT4, DDX1, DDX11, DDX11-AS1, DDX17, DDX18, DDX19A, DDX19A-DT, DDX20, DDX21, DDX23, DDX24, DDX27, DDX39A, DDX39B, DDX39B-AS1, DDX39BP2, DDX3X, DDX46, DDX47, DDX49, DDX5,
DDX50, DDX51, DDX54, DDX59, DDX6, DDX60, DDX60L, DECR1, DECR2, DEDD, DEF6, DEF8, DEFA8P, DEFA9P, DEFB121, DEFB125, DEGS1, DEK, DELE1, DENND1B, DENND1C, DENND2A, DENND2B, DENND2C, DENND2D,
DENND3, DENND4A, DENND4B, DENND4C, DENND5A, DENND5B, DENND5B-AS1, DENND6B, DEPDC1, DEPDC1-AS2, DEPDC1B, DEPP1, DESI1, DET1, DGAT2, DGCR5, DGCR8, DGKD, DGKG, DGKZ, DGLUCY, DHCR7, DHCR7-DT, DHDDS, DHFR2,
DHH-AS1, DHODH, DHPS, DHRS1, DHRS12, DHRS13, DHRS2, DHRS3, DHRS4-AS1, DHRS7, DHX15, DHX16, DHX29, DHX36, DHX38, DHX40, DHX57, DHX58, DHX8, DHX9, DIABLO, DIAPH1, DIAPH1-AS1, DICER1, DIDO1,
DIO1, DIO2, DIP2A, DIPK1A, DIPK2A, DIRC3, DIS3L2, DISC1, DISP2, DIXDC1, DKC1, DKFZP434A062, DKK1, DKK2, DLC1, DLD, DLEC1, DLG1, DLG2, DLG4, DLGAP1, DLGAP4, DLL4, DLST, DLX6,
DMAC2L, DMAP1, DMD, DMPK, DMRT2, DMRT3, DMRTB1, DMTF1, DMTN, DMXL1, DMXL2, DNAAF1, DNAAF19, DNAAF3, DNAAF4, DNAAF4-CCPG1, DNAAF5, DNAAF8, DNAH1, DNAH10, DNAH14, DNAH2, DNAI3, DNAI4, DNAI7,
DNAJA1P4, DNAJA2, DNAJA2-DT, DNAJA4, DNAJB11, DNAJB12, DNAJB13, DNAJB14, DNAJB2, DNAJB4, DNAJB6, DNAJB6P7, DNAJB6P8, DNAJB8, DNAJB9, DNAJC1, DNAJC14, DNAJC16, DNAJC17, DNAJC19, DNAJC2, DNAJC21, DNAJC25, DNAJC25-GNG10, DNAJC27-AS1,
DNAJC30, DNAJC8, DNAJC9, DNAJC9-AS1, DNAL1, DNASE1L1, DNASE1L3, DNASE2B, DNER, DNM1, DNM2, DNM3, DNMT1, DNPH1, DNTTIP1, DOC2A, DOCK1, DOCK10, DOCK2, DOCK4, DOCK5, DOCK7, DOCK9, DOHH, DOK2,
DOK7, DOLK, DONSON, DOP1A, DOT1L, DPAGT1, DPCD, DPEP2, DPF1, DPH3, DPH5, DPH5-DT, DPH6, DPH6-DT, DPM1, DPP10, DPP10-AS1, DPP10-AS3, DPP3, DPP4, DPP6, DPP7, DPP9, DPPA5P2, DPRXP2,
DPY19L1, DPY19L4, DPY19L4P1, DPY30, DPYD, DPYSL2, DR1, DRAM1, DRAM2, DRAP1, DRC1, DRC4, DRC8, DRC9, DRD1, DRD5, DRG1, DRG2, DROSHA, DSE, DSG1, DSG1-AS1, DSG2-AS1, DST, DSTN,
DSTNP2, DTD1, DTL, DTNA, DTNB, DTWD1, DTWD2, DTX3L, DTYMK, DUBR, DUOX2, DUS2, DUS3L, DUSP11, DUSP12P1, DUSP16, DUSP18, DUSP19, DUSP3, DUSP4, DUSP6, DUT, DUT-AS1, DVL2, DVL3,
DXO, DYNC1H1, DYNC1I2, DYNC1I2P1, DYNC1LI1, DYNC1LI2, DYNC1LI2-DT, DYNC2H1, DYNC2I1, DYNC2I2, DYNC2LI1, DYNLT1, DYNLT2B, DYNLT4, DYRK1A, DYRK2, DYRK3, DYRK3-AS1, DYRK4, DZIP1, DZIP1L, DZIP3, E2F2, E2F4, E2F5,
E2F6, E4F1, EAPP, EARS2, EBAG9, EBF1, EBPL, ECD, ECE1, ECE2, ECHDC1, ECHDC2, ECI1, ECM1P1, ECM1P2, ECRG4, ECSIT, ECT2, ECT2L, EDC3, EDC4, EDDM13, EDEM2, EDEM3, EDIL3,
EDIL3-DT, EDRF1, EDRF1-DT, EED, EEF1A1, EEF1A1P23, EEF1AKMT2, EEF1AKMT3, EEF1D, EEF1G, EEF2, EEF2K, EEIG1, EEPD1, EFCAB11, EFCAB13, EFCAB14, EFCAB5, EFCAB6, EFCAB6-DT, EFCAB7, EFEMP1, EFEMP2, EFHB, EFHC1,
EFNA4, EFNA4-EFNA3, EFNA5, EFNB2, EFR3B, EFTUD2, EGFL8, EGFR, EGLN1, EGLN2, EGLN3, EHBP1, EHBP1L1, EHD1, EHD4, EHF, EHHADH, EHMT1, EHMT2, EID1, EID3, EIF1, EIF1AD, EIF1B, EIF2A,
EIF2AK1, EIF2AK2, EIF2AK3, EIF2AK4, EIF2B1, EIF2B3, EIF2B4, EIF2B5, EIF2D, EIF2S1, EIF2S3, EIF3A, EIF3B, EIF3D, EIF3E, EIF3EP4, EIF3F, EIF3H, EIF3J, EIF3J-DT, EIF3K, EIF3KP2, EIF3L, EIF3M, EIF4A1,
EIF4A2, EIF4A3, EIF4BP4, EIF4E2, EIF4EBP1, EIF4EBP3, EIF4ENIF1, EIF4G2, EIF4G3, EIF5A, EIF5A2, EIF5B, EIF6, EIPR1, ELAC2, ELAPOR2, ELAVL1, ELAVL2, ELAVL4, ELF1, ELF2, ELF3, ELFN2, ELK1P1, ELK4,
ELL2, ELL3, ELMO1, ELMO3, ELMOD2, ELN, ELOB, ELOC, ELOCP24, ELOF1, ELOVL1, ELOVL4, ELP1, ELP2, ELP3, ELP5, EMC1, EMC1-AS1, EMC10, EMC2, EMC3, EMC4, EMC8, EME2, EMILIN2,
EMILIN3, EML1, EML5, EML6, EMP1, EMX1, EMX2OS, ENAH, ENAHP1, ENDOG, ENDOV, ENGASE, ENKUR, ENO1, ENO1-AS1, ENO1P1, ENO2, ENPP3, ENPP5, ENSG00000004866, ENSG00000064489, ENSG00000100101, ENSG00000105793, ENSG00000111850, ENSG00000114374,
ENSG00000115239, ENSG00000115934, ENSG00000116957, ENSG00000118990, ENSG00000119812, ENSG00000120341, ENSG00000120709, ENSG00000123870, ENSG00000124224, ENSG00000124593, ENSG00000130703, ENSG00000133808, ENSG00000133961, ENSG00000137843, ENSG00000139323, ENSG00000140650, ENSG00000141858, ENSG00000144455, ENSG00000144785, ENSG00000145075, ENSG00000148362, ENSG00000150076, ENSG00000158169, ENSG00000159216, ENSG00000162685,
ENSG00000162699, ENSG00000164053, ENSG00000164616, ENSG00000166272, ENSG00000166693, ENSG00000166748, ENSG00000166848, ENSG00000167459, ENSG00000167774, ENSG00000167807, ENSG00000168852, ENSG00000169075, ENSG00000169093, ENSG00000170647, ENSG00000170919, ENSG00000171570, ENSG00000173366, ENSG00000174680, ENSG00000174840, ENSG00000175779, ENSG00000176124, ENSG00000176268, ENSG00000176659, ENSG00000176700, ENSG00000176912,
ENSG00000176970, ENSG00000177418, ENSG00000178636, ENSG00000178882, ENSG00000179141, ENSG00000180385, ENSG00000181135, ENSG00000181222, ENSG00000182109, ENSG00000182347, ENSG00000182621, ENSG00000183022, ENSG00000183308, ENSG00000184423, ENSG00000184523, ENSG00000186152, ENSG00000186268, ENSG00000186301, ENSG00000186448, ENSG00000187534, ENSG00000187589, ENSG00000188002, ENSG00000188223, ENSG00000196096, ENSG00000196114,
ENSG00000196242, ENSG00000196295, ENSG00000196593, ENSG00000196605, ENSG00000197099, ENSG00000197182, ENSG00000197364, ENSG00000197536, ENSG00000197744, ENSG00000197912, ENSG00000197943, ENSG00000198454, ENSG00000198948, ENSG00000199640, ENSG00000200084, ENSG00000200783, ENSG00000201066, ENSG00000201308, ENSG00000201827, ENSG00000201931, ENSG00000202217, ENSG00000202344, ENSG00000202360, ENSG00000202512, ENSG00000203395,
ENSG00000203441, ENSG00000203706, ENSG00000203709, ENSG00000203761, ENSG00000203804, ENSG00000204053, ENSG00000204110, ENSG00000204434, ENSG00000205464, ENSG00000205534, ENSG00000205622, ENSG00000205955, ENSG00000206120, ENSG00000206828, ENSG00000206832, ENSG00000211829, ENSG00000212994, ENSG00000213016, ENSG00000213033, ENSG00000213036, ENSG00000213060, ENSG00000213063, ENSG00000213073, ENSG00000213160, ENSG00000213197,
ENSG00000213201, ENSG00000213234, ENSG00000213264, ENSG00000213400, ENSG00000213453, ENSG00000213461, ENSG00000213498, ENSG00000213558, ENSG00000213735, ENSG00000213816, ENSG00000213866, ENSG00000213871, ENSG00000213904, ENSG00000213976, ENSG00000213987, ENSG00000214041, ENSG00000214106, ENSG00000214121, ENSG00000214125, ENSG00000214266, ENSG00000214289, ENSG00000214546, ENSG00000214559, ENSG00000214659, ENSG00000214900,
ENSG00000215067, ENSG00000215094, ENSG00000215117, ENSG00000215154, ENSG00000215198, ENSG00000215288, ENSG00000215311, ENSG00000215447, ENSG00000215483, ENSG00000215790, ENSG00000215838, ENSG00000215864, ENSG00000215878, ENSG00000215887, ENSG00000216324, ENSG00000216352, ENSG00000216519, ENSG00000216663, ENSG00000216811, ENSG00000216813, ENSG00000217159, ENSG00000217372, ENSG00000217404, ENSG00000217416, ENSG00000217495,
ENSG00000217769, ENSG00000217776, ENSG00000217786, ENSG00000217801, ENSG00000217825, ENSG00000217878, ENSG00000218175, ENSG00000218261, ENSG00000218350, ENSG00000218537, ENSG00000218561, ENSG00000218757, ENSG00000218793, ENSG00000218902, ENSG00000218965, ENSG00000219149, ENSG00000219222, ENSG00000219253, ENSG00000219273, ENSG00000219433, ENSG00000219757, ENSG00000219891, ENSG00000219993, ENSG00000220139, ENSG00000220291,
ENSG00000220326, ENSG00000220412, ENSG00000220635, ENSG00000220643, ENSG00000220831, ENSG00000220908, ENSG00000220949, ENSG00000221406, ENSG00000221571, ENSG00000221891, ENSG00000222386, ENSG00000222589, ENSG00000222693, ENSG00000223298, ENSG00000223375, ENSG00000223458, ENSG00000223473, ENSG00000223476, ENSG00000223503, ENSG00000223505, ENSG00000223519, ENSG00000223562, ENSG00000223586, ENSG00000223595, ENSG00000223628,
ENSG00000223635, ENSG00000223653, ENSG00000223741, ENSG00000223745, ENSG00000223774, ENSG00000223782, ENSG00000223822, ENSG00000223897, ENSG00000224032, ENSG00000224063, ENSG00000224078, ENSG00000224093, ENSG00000224149, ENSG00000224157, ENSG00000224167, ENSG00000224222, ENSG00000224295, ENSG00000224357, ENSG00000224358, ENSG00000224415, ENSG00000224426, ENSG00000224436, ENSG00000224467, ENSG00000224505, ENSG00000224547,
ENSG00000224566, ENSG00000224647, ENSG00000224666, ENSG00000224727, ENSG00000224758, ENSG00000224783, ENSG00000224786, ENSG00000224834, ENSG00000224839, ENSG00000224850, ENSG00000224851, ENSG00000224864, ENSG00000224896, ENSG00000224988, ENSG00000225082, ENSG00000225099, ENSG00000225138, ENSG00000225156, ENSG00000225173, ENSG00000225194, ENSG00000225334, ENSG00000225407, ENSG00000225447, ENSG00000225473, ENSG00000225487,
ENSG00000225510, ENSG00000225511, ENSG00000225513, ENSG00000225549, ENSG00000225558, ENSG00000225632, ENSG00000225672, ENSG00000225678, ENSG00000225727, ENSG00000225730, ENSG00000225760, ENSG00000225787, ENSG00000225850, ENSG00000225885, ENSG00000225898, ENSG00000225928, ENSG00000225931, ENSG00000225943, ENSG00000225964, ENSG00000225979, ENSG00000226014, ENSG00000226024, ENSG00000226040, ENSG00000226057, ENSG00000226226,
ENSG00000226247, ENSG00000226284, ENSG00000226330, ENSG00000226400, ENSG00000226411, ENSG00000226435, ENSG00000226440, ENSG00000226461, ENSG00000226536, ENSG00000226540, ENSG00000226554, ENSG00000226580, ENSG00000226641, ENSG00000226659, ENSG00000226766, ENSG00000226790, ENSG00000226810, ENSG00000226822, ENSG00000226840, ENSG00000226853, ENSG00000226856, ENSG00000226859, ENSG00000226864, ENSG00000226912, ENSG00000226942,
ENSG00000226944, ENSG00000226977, ENSG00000227002, ENSG00000227028, ENSG00000227036, ENSG00000227055, ENSG00000227062, ENSG00000227110, ENSG00000227180, ENSG00000227198, ENSG00000227201, ENSG00000227203, ENSG00000227233, ENSG00000227247, ENSG00000227382, ENSG00000227383, ENSG00000227417, ENSG00000227508, ENSG00000227540, ENSG00000227585, ENSG00000227610, ENSG00000227706, ENSG00000227737, ENSG00000227775, ENSG00000227835,
ENSG00000227838, ENSG00000227842, ENSG00000228044, ENSG00000228054, ENSG00000228076, ENSG00000228132, ENSG00000228175, ENSG00000228191, ENSG00000228201, ENSG00000228247, ENSG00000228265, ENSG00000228274, ENSG00000228285, ENSG00000228288, ENSG00000228293, ENSG00000228327, ENSG00000228350, ENSG00000228420, ENSG00000228430, ENSG00000228530, ENSG00000228590, ENSG00000228600, ENSG00000228624, ENSG00000228663, ENSG00000228667,
ENSG00000228681, ENSG00000228737, ENSG00000228757, ENSG00000228782, ENSG00000228791, ENSG00000228860, ENSG00000228903, ENSG00000228956, ENSG00000228982, ENSG00000229016, ENSG00000229017, ENSG00000229036, ENSG00000229048, ENSG00000229072, ENSG00000229101, ENSG00000229119, ENSG00000229122, ENSG00000229201, ENSG00000229213, ENSG00000229228, ENSG00000229291, ENSG00000229388, ENSG00000229431, ENSG00000229473, ENSG00000229497,
ENSG00000229539, ENSG00000229550, ENSG00000229609, ENSG00000229612, ENSG00000229625, ENSG00000229652, ENSG00000229671, ENSG00000229754, ENSG00000229785, ENSG00000229840, ENSG00000229979, ENSG00000229989, ENSG00000230021, ENSG00000230030, ENSG00000230067, ENSG00000230091, ENSG00000230124, ENSG00000230161, ENSG00000230185, ENSG00000230198, ENSG00000230337, ENSG00000230434, ENSG00000230465, ENSG00000230474, ENSG00000230530,
ENSG00000230555, ENSG00000230604, ENSG00000230630, ENSG00000230658, ENSG00000230834, ENSG00000230849, ENSG00000230882, ENSG00000230910, ENSG00000230953, ENSG00000230964, ENSG00000231079, ENSG00000231084, ENSG00000231124, ENSG00000231150, ENSG00000231169, ENSG00000231232, ENSG00000231234, ENSG00000231236, ENSG00000231251, ENSG00000231395, ENSG00000231404, ENSG00000231409, ENSG00000231467, ENSG00000231544, ENSG00000231547,
ENSG00000231584, ENSG00000231612, ENSG00000231646, ENSG00000231648, ENSG00000231654, ENSG00000231655, ENSG00000231665, ENSG00000231703, ENSG00000231715, ENSG00000231723, ENSG00000231764, ENSG00000231770, ENSG00000231801, ENSG00000231802, ENSG00000231856, ENSG00000231909, ENSG00000231916, ENSG00000231920, ENSG00000231967, ENSG00000232032, ENSG00000232174, ENSG00000232185, ENSG00000232204, ENSG00000232208, ENSG00000232220,
ENSG00000232242, ENSG00000232354, ENSG00000232391, ENSG00000232437, ENSG00000232474, ENSG00000232480, ENSG00000232618, ENSG00000232663, ENSG00000232702, ENSG00000232743, ENSG00000232768, ENSG00000232791, ENSG00000232793, ENSG00000232855, ENSG00000232874, ENSG00000232882, ENSG00000232912, ENSG00000232931, ENSG00000232951, ENSG00000232963, ENSG00000232983, ENSG00000232989, ENSG00000233037, ENSG00000233047, ENSG00000233058,
ENSG00000233098, ENSG00000233118, ENSG00000233129, ENSG00000233170, ENSG00000233183, ENSG00000233236, ENSG00000233246, ENSG00000233349, ENSG00000233359, ENSG00000233396, ENSG00000233482, ENSG00000233491, ENSG00000233509, ENSG00000233514, ENSG00000233529, ENSG00000233576, ENSG00000233632, ENSG00000233703, ENSG00000233712, ENSG00000233727, ENSG00000233730, ENSG00000233806, ENSG00000233825, ENSG00000233846, ENSG00000233859,
ENSG00000233891, ENSG00000233908, ENSG00000233937, ENSG00000233996, ENSG00000234117, ENSG00000234142, ENSG00000234169, ENSG00000234219, ENSG00000234315, ENSG00000234402, ENSG00000234436, ENSG00000234489, ENSG00000234491, ENSG00000234494, ENSG00000234502, ENSG00000234521, ENSG00000234548, ENSG00000234567, ENSG00000234590, ENSG00000234660, ENSG00000234678, ENSG00000234688, ENSG00000234690, ENSG00000234703, ENSG00000234705,
ENSG00000234706, ENSG00000234713, ENSG00000234789, ENSG00000234819, ENSG00000234895, ENSG00000235013, ENSG00000235028, ENSG00000235035, ENSG00000235042, ENSG00000235060, ENSG00000235090, ENSG00000235166, ENSG00000235214, ENSG00000235232, ENSG00000235303, ENSG00000235319, ENSG00000235354, ENSG00000235371, ENSG00000235382, ENSG00000235386, ENSG00000235420, ENSG00000235431, ENSG00000235432, ENSG00000235454, ENSG00000235463,
ENSG00000235501, ENSG00000235525, ENSG00000235537, ENSG00000235549, ENSG00000235555, ENSG00000235563, ENSG00000235674, ENSG00000235683, ENSG00000235717, ENSG00000235775, ENSG00000235790, ENSG00000235892, ENSG00000235910, ENSG00000235926, ENSG00000235967, ENSG00000235988, ENSG00000236005, ENSG00000236017, ENSG00000236021, ENSG00000236107, ENSG00000236200, ENSG00000236229, ENSG00000236269, ENSG00000236349, ENSG00000236352,
ENSG00000236491, ENSG00000236500, ENSG00000236542, ENSG00000236567, ENSG00000236592, ENSG00000236617, ENSG00000236643, ENSG00000236731, ENSG00000236790, ENSG00000236827, ENSG00000236858, ENSG00000236953, ENSG00000236969, ENSG00000237000, ENSG00000237054, ENSG00000237072, ENSG00000237121, ENSG00000237148, ENSG00000237158, ENSG00000237276, ENSG00000237298, ENSG00000237352, ENSG00000237363, ENSG00000237379, ENSG00000237402,
ENSG00000237415, ENSG00000237499, ENSG00000237528, ENSG00000237529, ENSG00000237557, ENSG00000237663, ENSG00000237753, ENSG00000237810, ENSG00000237892, ENSG00000237955, ENSG00000237990, ENSG00000238042, ENSG00000238055, ENSG00000238061, ENSG00000238085, ENSG00000238094, ENSG00000238262, ENSG00000238279, ENSG00000238285, ENSG00000238286, ENSG00000238287, ENSG00000238842, ENSG00000239112, ENSG00000239227, ENSG00000239432,
ENSG00000239523, ENSG00000239544, ENSG00000239696, ENSG00000239719, ENSG00000239736, ENSG00000239792, ENSG00000239793, ENSG00000239872, ENSG00000239911, ENSG00000239924, ENSG00000239944, ENSG00000239967, ENSG00000240121, ENSG00000240156, ENSG00000240180, ENSG00000240265, ENSG00000240271, ENSG00000240298, ENSG00000240513, ENSG00000240524, ENSG00000240535, ENSG00000240634, ENSG00000240875, ENSG00000241134, ENSG00000241146,
ENSG00000241228, ENSG00000241362, ENSG00000241607, ENSG00000241777, ENSG00000242017, ENSG00000242068, ENSG00000242136, ENSG00000242206, ENSG00000242242, ENSG00000242307, ENSG00000242440, ENSG00000242488, ENSG00000242536, ENSG00000242727, ENSG00000242759, ENSG00000242797, ENSG00000242850, ENSG00000243014, ENSG00000243023, ENSG00000243024, ENSG00000243193, ENSG00000243498, ENSG00000243621, ENSG00000243925, ENSG00000244036,
ENSG00000244039, ENSG00000244255, ENSG00000244313, ENSG00000244573, ENSG00000244649, ENSG00000244668, ENSG00000244743, ENSG00000244879, ENSG00000245261, ENSG00000245281, ENSG00000245526, ENSG00000245552, ENSG00000245694, ENSG00000245750, ENSG00000245904, ENSG00000245910, ENSG00000245958, ENSG00000246560, ENSG00000246889, ENSG00000246982, ENSG00000247134, ENSG00000247199, ENSG00000247317, ENSG00000247324, ENSG00000247735,
ENSG00000248015, ENSG00000248050, ENSG00000248092, ENSG00000248101, ENSG00000248121, ENSG00000248160, ENSG00000248161, ENSG00000248184, ENSG00000248209, ENSG00000248305, ENSG00000248503, ENSG00000248539, ENSG00000248552, ENSG00000248578, ENSG00000248585, ENSG00000248687, ENSG00000248764, ENSG00000248799, ENSG00000248911, ENSG00000248925, ENSG00000248930, ENSG00000248993, ENSG00000249028, ENSG00000249050, ENSG00000249065,
ENSG00000249085, ENSG00000249135, ENSG00000249189, ENSG00000249237, ENSG00000249240, ENSG00000249262, ENSG00000249289, ENSG00000249305, ENSG00000249333, ENSG00000249345, ENSG00000249362, ENSG00000249406, ENSG00000249423, ENSG00000249525, ENSG00000249557, ENSG00000249572, ENSG00000249582, ENSG00000249601, ENSG00000249673, ENSG00000249686, ENSG00000249744, ENSG00000249898, ENSG00000249967, ENSG00000249986, ENSG00000250030,
ENSG00000250048, ENSG00000250061, ENSG00000250129, ENSG00000250166, ENSG00000250195, ENSG00000250222, ENSG00000250264, ENSG00000250282, ENSG00000250299, ENSG00000250322, ENSG00000250330, ENSG00000250400, ENSG00000250488, ENSG00000250522, ENSG00000250560, ENSG00000250599, ENSG00000250600, ENSG00000250611, ENSG00000250666, ENSG00000250705, ENSG00000250715, ENSG00000250767, ENSG00000250770, ENSG00000250790, ENSG00000250826,
ENSG00000250835, ENSG00000250929, ENSG00000250962, ENSG00000251003, ENSG00000251107, ENSG00000251111, ENSG00000251131, ENSG00000251161, ENSG00000251209, ENSG00000251296, ENSG00000251304, ENSG00000251311, ENSG00000251326, ENSG00000251360, ENSG00000251374, ENSG00000251391, ENSG00000251405, ENSG00000251427, ENSG00000251445, ENSG00000251458, ENSG00000251489, ENSG00000251508, ENSG00000251518, ENSG00000251569, ENSG00000251583,
ENSG00000251586, ENSG00000251605, ENSG00000251638, ENSG00000251644, ENSG00000251675, ENSG00000251680, ENSG00000251730, ENSG00000252011, ENSG00000252139, ENSG00000252190, ENSG00000252211, ENSG00000252230, ENSG00000252238, ENSG00000252337, ENSG00000252408, ENSG00000252473, ENSG00000252824, ENSG00000252870, ENSG00000253072, ENSG00000253124, ENSG00000253125, ENSG00000253172, ENSG00000253178, ENSG00000253180, ENSG00000253198,
ENSG00000253262, ENSG00000253269, ENSG00000253273, ENSG00000253299, ENSG00000253320, ENSG00000253330, ENSG00000253335, ENSG00000253348, ENSG00000253362, ENSG00000253380, ENSG00000253384, ENSG00000253391, ENSG00000253396, ENSG00000253428, ENSG00000253460, ENSG00000253496, ENSG00000253507, ENSG00000253549, ENSG00000253552, ENSG00000253560, ENSG00000253563, ENSG00000253570, ENSG00000253582, ENSG00000253603, ENSG00000253669,
ENSG00000253688, ENSG00000253695, ENSG00000253712, ENSG00000253723, ENSG00000253808, ENSG00000253813, ENSG00000253845, ENSG00000253853, ENSG00000253866, ENSG00000253894, ENSG00000253897, ENSG00000253907, ENSG00000253923, ENSG00000253959, ENSG00000253981, ENSG00000253993, ENSG00000254054, ENSG00000254111, ENSG00000254119, ENSG00000254140, ENSG00000254225, ENSG00000254246, ENSG00000254342, ENSG00000254467, ENSG00000254483,
ENSG00000254547, ENSG00000254621, ENSG00000254638, ENSG00000254687, ENSG00000254692, ENSG00000254699, ENSG00000254732, ENSG00000254779, ENSG00000254791, ENSG00000254801, ENSG00000254842, ENSG00000254854, ENSG00000254883, ENSG00000254886, ENSG00000254892, ENSG00000254893, ENSG00000254894, ENSG00000254909, ENSG00000254929, ENSG00000254979, ENSG00000254988, ENSG00000254992, ENSG00000255045, ENSG00000255073, ENSG00000255109,
ENSG00000255121, ENSG00000255125, ENSG00000255139, ENSG00000255144, ENSG00000255145, ENSG00000255149, ENSG00000255159, ENSG00000255198, ENSG00000255234, ENSG00000255254, ENSG00000255286, ENSG00000255291, ENSG00000255292, ENSG00000255299, ENSG00000255300, ENSG00000255311, ENSG00000255326, ENSG00000255339, ENSG00000255364, ENSG00000255432, ENSG00000255457, ENSG00000255489, ENSG00000255508, ENSG00000255513, ENSG00000255517,
ENSG00000255539, ENSG00000255546, ENSG00000255568, ENSG00000255663, ENSG00000255790, ENSG00000255835, ENSG00000255910, ENSG00000255949, ENSG00000255966, ENSG00000255977, ENSG00000256035, ENSG00000256073, ENSG00000256128, ENSG00000256164, ENSG00000256262, ENSG00000256293, ENSG00000256353, ENSG00000256407, ENSG00000256514, ENSG00000256566, ENSG00000256681, ENSG00000256826, ENSG00000256861, ENSG00000256966, ENSG00000256986,
ENSG00000257012, ENSG00000257052, ENSG00000257094, ENSG00000257119, ENSG00000257155, ENSG00000257221, ENSG00000257228, ENSG00000257254, ENSG00000257345, ENSG00000257355, ENSG00000257415, ENSG00000257433, ENSG00000257489, ENSG00000257512, ENSG00000257514, ENSG00000257523, ENSG00000257545, ENSG00000257599, ENSG00000257800, ENSG00000257818, ENSG00000257865, ENSG00000257921, ENSG00000258017, ENSG00000258036, ENSG00000258038,
ENSG00000258064, ENSG00000258072, ENSG00000258148, ENSG00000258159, ENSG00000258168, ENSG00000258193, ENSG00000258311, ENSG00000258325, ENSG00000258336, ENSG00000258352, ENSG00000258399, ENSG00000258446, ENSG00000258474, ENSG00000258477, ENSG00000258529, ENSG00000258538, ENSG00000258539, ENSG00000258541, ENSG00000258544, ENSG00000258581, ENSG00000258657, ENSG00000258704, ENSG00000258813, ENSG00000258826, ENSG00000258894,
ENSG00000258917, ENSG00000258924, ENSG00000258968, ENSG00000258973, ENSG00000259003, ENSG00000259020, ENSG00000259053, ENSG00000259054, ENSG00000259080, ENSG00000259098, ENSG00000259130, ENSG00000259239, ENSG00000259337, ENSG00000259347, ENSG00000259349, ENSG00000259354, ENSG00000259357, ENSG00000259358, ENSG00000259371, ENSG00000259374, ENSG00000259381, ENSG00000259474, ENSG00000259515, ENSG00000259521, ENSG00000259591,
ENSG00000259619, ENSG00000259641, ENSG00000259699, ENSG00000259707, ENSG00000259720, ENSG00000259781, ENSG00000259784, ENSG00000259843, ENSG00000259899, ENSG00000259943, ENSG00000259953, ENSG00000259971, ENSG00000260000, ENSG00000260007, ENSG00000260087, ENSG00000260156, ENSG00000260159, ENSG00000260213, ENSG00000260219, ENSG00000260233, ENSG00000260249, ENSG00000260274, ENSG00000260282, ENSG00000260352, ENSG00000260404,
ENSG00000260413, ENSG00000260430, ENSG00000260479, ENSG00000260498, ENSG00000260519, ENSG00000260526, ENSG00000260572, ENSG00000260608, ENSG00000260650, ENSG00000260657, ENSG00000260668, ENSG00000260669, ENSG00000260678, ENSG00000260685, ENSG00000260687, ENSG00000260729, ENSG00000260766, ENSG00000260778, ENSG00000260846, ENSG00000260905, ENSG00000260992, ENSG00000261002, ENSG00000261067, ENSG00000261071, ENSG00000261102,
ENSG00000261220, ENSG00000261242, ENSG00000261326, ENSG00000261395, ENSG00000261410, ENSG00000261416, ENSG00000261420, ENSG00000261423, ENSG00000261459, ENSG00000261471, ENSG00000261514, ENSG00000261553, ENSG00000261645, ENSG00000261647, ENSG00000261711, ENSG00000261717, ENSG00000261832, ENSG00000262001, ENSG00000262304, ENSG00000262445, ENSG00000262587, ENSG00000262728, ENSG00000262801, ENSG00000262810, ENSG00000262870
